Organism: Gallus gallus
Source: Gene Ontology annotations
Aspect: biological process
Evidence codes: IEA electronic annotation

Genes annotated directly: involved in, IEA (5):
CSMD2, DLG1, DLG2, DLG3, PRICKLE1

GO term: maintenance of postsynaptic density structure
A process which maintains the organization and the arrangement of proteins in the presynaptic density.
Identifier: GO:0099562
Parent terms: is a maintenance of postsynaptic specialization structure
